Organism: Canis lupus familiaris
Source: Gene Ontology annotations
Aspect: biological process
Evidence codes: IEA electronic annotation

Genes annotated directly: involved in, IEA (6):
APOE, CRBN, DRD4, LRRK2, NLGN2, SHANK3

GO term: locomotory exploration behavior
The specific movement from place to place of an organism in response to a novel environment.
Identifier: GO:0035641
Parent terms: is a locomotory behavior; is a exploration behavior
